Cogan's syndrome
Homo sapiens, Enrichr library Rare Diseases AutoRIF ARCHS4 Predictions

Set type: genes associated with a disease
Resource: https://amp.pharm.mssm.edu/geneshot/

Genes (200):
LSP1, AMPD3, LCP2, NCF2, CSNK1G2, RELB, STK40, EML3, RAB35, PILRA, PFKFB3, TMEM259, VAV1, PLCB2, DHX58, MYO1G, ALDH3B1, SF1, KLF13, ARHGEF2, TCIRG1, ZFYVE26, DOCK8, ITGAM, ARHGAP27,
SEPTIN9, FMNL1, RPS6KA1, ISY1-RAB43, TNFRSF14, VASP, PARP12, ADA2, TMC6, ZNFX1, CFLAR, CYTH1, KMT2B, GBP2, AOAH, ZNF710, SRCAP, ELF4, TAP1, CORO7, EFHD2, SLC15A3, PPM1M, SOD2, EHD1,
PITPNM1, IL10RA, MAN2B1, MLLT6, WIPF1, IL4R, LILRB4, SMAP2, TRAPPC10, PARP10, PSD4, TGFB1, SLAMF1, HCLS1, TICAM1, NFKB1, CHMP4B, AKNA, DOCK2, TOM1, DENND4B, ANAPC2, CD4, ALOX15, CD53,
HLA-B, GRAMD1A, SBNO2, SLC43A2, SIRPA, CLASRP, NFKB2, CTSZ, SLC9A8, ARHGAP45, CHST11, PPP1R18, TNIP1, LITAF, SQOR, TNFAIP8, CYBA, ARID5A, MX2, NINJ1, GAK, TYK2, TTC7A, RNF213, TBC1D2B,
RALGDS, NCKAP1L, GPR132, TNFRSF1B, STAT6, DNM2, TNFAIP2, PLEKHM2, LAPTM5, OGFR, SUN2, CRTC2, PLEKHO2, PPP6R1, ANXA11, ARHGAP30, FURIN, ICAM1, ITGAX, SAMSN1, PRKCD, IKZF1, CSF1R, SOCS1, MGAT1,
PIK3R5, SIGLEC9, CABIN1, IRF9, STXBP2, STAT5A, SPI1, ZC3H12A, BCL3, HCK, MINK1, RASSF5, CCR5, ARRB2, GMIP, UPF1, LILRB2, RHOG, MYO9B, KDM6B, SOCS3, RAPGEF1, CH507-9B2.1, IL17RA, TRIM25,
KCNQ1, REXO1, EHBP1L1, EMILIN2, TLR2, LRCH4, CCR1, AP5B1, SYTL3, CCDC88C, MAPKAPK2, TRAF1, SH3BP1, IRF1, LGALS9, ADGRE2, OSCAR, UNC93B1, GRK2, DNAH1, MED25, ARAP1, NBEAL2, ADCY7, DTX2,
SMCR8, TEP1, HELZ2, XAB2, N4BP1, RNF19B, PHRF1, DOT1L, KDM2A, CMTR1, FBRS, TMEM127, LCP1, CSK, ARHGEF1, ADORA2A, WDR81, ARHGAP4, HLA-A, IRF5, PIM3, NLRC5, STX11, TYMP, CYTH4
